Phenotype: abnormal atrioventricular bundle conduction
Species: Mus musculus
Database: Mouse Genome Informatics, Mammalian Phenotype annotations of single-gene genotypes
Description: anomaly in the transfer of cardiac electrical impulses through the specialized cardiac muscle fibers that originates in the atrioventricular node and extends into the ventricle
Identifier: MP:0004116
Synonyms: abnormal bundle of His conduction
Parent terms: is a abnormal impulse conducting system conduction

Genes whose perturbation gives this phenotype (3):
- Gja1 (gap junction protein, alpha 1): Gja1<tm7(Gja2)Kwi>/Gja1<tm7(Gja2)Kwi> PMID:17408477
- Scn5a (sodium channel, voltage-gated, type V, alpha): Scn5a<tm2.1Care>/Scn5a<tm2.1Care> PMID:24895455
- Irx3 (Iroquois related homeobox 3): Irx3<tm1Hui>/Irx3<tm1Hui> PMID:21825130
